# epidermal cell fate specification (GO:0009957)

Organism: Caenorhabditis elegans
Source: WormEnrichr library GO Biological Process GeneRIF
Set type: genes linked to the term through PubMed papers that mention both

Genes (21):
rom-1, lin-12, lin-2, met-2, lin-15A, lin-56, mab-5, elt-3, lpr-1, egl-43, plx-1, hpl-2, nhr-25, pax-3, let-23, vab-23, kin-19, lin-3, met-1, lin-39, eps-8
